Organism: Sus scrofa
Source: Gene Ontology annotations
Aspect: biological process
Evidence codes: IEA electronic annotation

Genes annotated directly (3):
- METTL23 (methyltransferase like 23): involved in, IEA
- SUV39H2 (SUV39H2 histone lysine methyltransferase): involved in, IEA
- DCAF13 (DDB1 and CUL4 associated factor 13): involved in, IEA

Further genes annotated to more specific terms (3):
- STPG4 (sperm-tail PG-rich repeat containing 4)
- TET3 (tet methylcytosine dioxygenase 3)
- ZNF445 (zinc finger protein 445)

GO term: epigenetic programming in the zygotic pronuclei
The global programming of epigenetic modifications in the zygote following fertilization. The paternal genome undergoes active DNA demethylation before the first cell division, while the adjacent maternal genome is protected from this process.
Identifier: GO:0044725
Synonyms: chromatin reprogramming in the zygote
Parent terms: is a epigenetic programming of gene expression
Child terms with annotated genes: epigenetic programing of female pronucleus (1); epigenetic programing of male pronucleus (2)
